Organism: Caenorhabditis elegans
Source: WormBase anatomy annotations

Genes expressed here (1):
- lin-29 (C2H2-type domain-containing protein;Zinc finger transcription factor lin-29): WBPaper00003403

Structure: proct
Male proctodeum, union of intestine and vas deferens, contains copulatory spicules
Identifier: WBbt:0004835
Parent terms: is a proctodeal cell
